# schizophrenia 19

Organism: Rattus norvegicus
Source: Rat Genome Database disease ontology annotations
Evidence codes: ISO sequence orthology

A schizophrenia that has material basis in heterozygous mutation in the RBM12 gene on chromosome 20q11.

Genes annotated directly (1):
- Rbm12 (RNA binding motif protein 12): susceptibility, ISO from OMIM

Identifier: DOID:0080281
Synonyms: RBM12-RELATED CONDITION; schizophrenia 19 with or without an affective disorder; SCZD19
Parent terms: is a schizophrenia
